# synaptic vesicle

Organism: Rattus norvegicus
Source: Gene Ontology annotations
Aspect: cellular component
Evidence codes: EXP inferred from experiment; IBA biological aspect of ancestor; IDA direct assay; IEA electronic annotation; IEP expression pattern; IMP mutant phenotype; ISO sequence orthology; ISS sequence or structural similarity; NAS non-traceable author statement; TAS traceable author statement

A secretory organelle, typically 50 nm in diameter, of presynaptic nerve terminals; accumulates in high concentrations of neurotransmitters and secretes these into the synaptic cleft by fusion with the 'active zone' of the presynaptic plasma membrane.

Genes annotated directly (158):
- Slc18a3: located in, IDA PMID:15306235
- Snap91: is active in, IBA | located in, IDA PMID:17640037
- Svop: located in, IDA PMID:9801366; IEA
- Adrm1: located in, IDA PMID:37228199; NAS PMID:37228199
- Pebp1: located in, IDA PMID:11428049
- Psmb4: located in, NAS PMID:37228199
- Btbd8 (BTB domain containing 8): located in, IDA PMID:29262337
- Calcrl: is active in, IDA (part of spinal cord) PMID:17614212
- Amph: is active in, IBA | located in, ISO
- Tprg1l: is active in, IBA | located in, IDA PMID:17869247; IDA PMID:26212709
- Sem1: located in, NAS PMID:37228199
- Psmd2: located in, IDA PMID:37228199; NAS PMID:37228199
- Syn1 (synapsin I): located in, IDA PMID:11867766; IEA
- Dbi: located in, IDA PMID:3819722
- Slc2a8: located in, IDA PMID:11751619
- Vti1a: is active in, IDA (part of hippocampal mossy fiber to CA3 synapse) PMID:10908612 | located in, IDA PMID:10908612
- Syn3: located in, IDA PMID:11867766; IEA
- Vamp2: located in, IDA (part of brain) PMID:10908612; ISO
- Bloc1s6: is active in, IEA
- Ppfia2 (PPFI scaffold protein A2): is active in, IDA (part of cerebral cortex) PMID:11931740
- Syt11: located in, IDA (part of presynapse; part of hippocampal neuron; part of CA1 field of hippocampus; part of axon terminus) PMID:22960622
- Entpd1: located in, IDA PMID:9593967
- Cdk16: located in, IDA PMID:16461345; ISO
- Wdr7: is active in, IDA PMID:12786944 | located in, IDA PMID:12786944
- Ube3a: is active in, ISO
- Scamp5: located in, IDA PMID:11050114
- Psmd13: located in, IDA PMID:37228199; NAS PMID:37228199
- Bin1 (bridging integrator 1): is active in, IBA | located in, IDA PMID:9348539
- Psmd11: located in, IDA PMID:37228199; NAS PMID:37228199
- Rab5a: located in, IDA (part of hippocampal neuron) PMID:8043272; IDA PMID:8043272
- Stxbp5: is active in, EXP (part of brain) PMID:17110340; IDA (part of brain) PMID:17110340; IEP (part of brain) PMID:17110340 | located in, IEA
- Slc18a2: located in, IDA PMID:19903816; IDA PMID:7568015
- Cttnbp2: located in, IDA PMID:9813110
- Aph1a: located in, IDA PMID:20126630
- Ap1b1: is active in, ISO
- Marcksl1: is active in, IDA (part of brain) PMID:8557647; IEP (part of brain) PMID:8557647
- Mt3: located in, IDA PMID:8911664; ISS; IEA; ISO
- Syn2: located in, IDA PMID:11867766; TAS PMID:2506642; IEA
- Th: located in, IDA PMID:15496595; IDA PMID:19903816; IEA
- Ddc: located in, IDA PMID:19903816
- Slc30a3: located in, ISS; ISO
- Slc5a7: located in, IDA PMID:20394050
- Syt12: colocalizes with, IDA PMID:17190793; IEA | located in, ISO
- Kif3c: located in, IDA PMID:9487132
- Ap3s2: is active in, EXP PMID:33376223; IDA PMID:33376223
- Vps45: is active in, IDA (part of cerebral hemisphere) PMID:23622064
- Lamp5: is active in, IEA; ISO
- Dlg4: located in, ISS; ISO
- Myo5a: located in, IDA PMID:16030255
- Ppt1: located in, IDA PMID:12270687; IEA; ISO; ISS PMID:8895569
- Psma1: located in, NAS PMID:37228199
- Hspa8: located in, IDA PMID:19457116
- Psmd7: located in, IDA PMID:37228199; NAS PMID:37228199
- Tor1a: located in, IDA PMID:21102408; IEA; ISO
- Syngr3: is active in, IBA; ISO | located in, ISO
- Psmd8: located in, IDA PMID:37228199; NAS PMID:37228199
- Ap2a1: is active in, EXP PMID:33376223; IDA PMID:33376223
- Clcn3: is active in, IBA | located in, IDA PMID:21378974; ISO
- Slc32a1: located in, IDA PMID:10036231; IDA PMID:18502731; IDA PMID:19627441; IDA PMID:21378974
- Park7: is active in, ISO
- Ptpn5: located in, IDA PMID:27103516
- Psmb7: located in, NAS PMID:37228199
- Psma2: located in, NAS PMID:37228199
- Bcl2l1: is active in, IDA (part of hippocampal formation) PMID:23792689
- Erc1: located in, IDA PMID:27626661
- Vdac3 (voltage-dependent anion channel 3): located in, IDA PMID:19187093
- Syt7: is active in, IBA | located in, ISS; ISO
- Psmb5: located in, NAS PMID:37228199
- Bace1: located in, IDA PMID:26296617
- Npy1r: located in, IDA PMID:11891789
- Syt4: located in, IDA PMID:10217258; NAS PMID:7892240
- Gabbr1: located in, IDA PMID:17924569
- Napa: located in, IDA PMID:11718992
- Slc17a6: located in, IDA PMID:11502256; IDA PMID:11698619; IDA PMID:11698620; IDA PMID:18502731; 2 more
- Ap3s1: is active in, EXP PMID:33376223; IDA PMID:33376223
- Atp6v0c: located in, IDA PMID:8567678
- Vdac1: located in, IDA PMID:19187093
- Rab5al1: located in, IDA (part of hippocampal neuron) PMID:8043272; IDA PMID:8043272
- Picalm: is active in, IBA | located in, IDA PMID:17640037
- Kif1a (kinesin family member 1A): located in, IDA PMID:12522103
- Rab11b: located in, IDA PMID:14627637
- Psma6: located in, NAS PMID:37228199
- Dmxl2: is active in, IDA (part of hippocampal formation) PMID:11809763; IEP (part of hippocampal formation) PMID:11809763; IBA | located in, ISO
- Ap2b1: is active in, EXP PMID:33376223; IDA PMID:33376223
- Vdac2: located in, IDA PMID:19187093
- Psmb2: located in, NAS PMID:37228199
- Prrt2: located in, ISS; ISO
- Ap2a2: is active in, EXP PMID:33376223; IDA PMID:33376223 | located in, IDA PMID:2072093
- Dnm1: located in, IDA PMID:12646135
- Htr7: located in, IDA PMID:16082681
- Psen2: located in, IDA PMID:20126630
- Ap2m1: is active in, EXP PMID:33376223; IDA PMID:33376223; IBA
- Psmc6: located in, IDA PMID:37228199; NAS PMID:37228199
- Vti1b: located in, IDA (part of brain) PMID:10908612
- Ncstn: located in, IDA PMID:20126630; IEA; ISO
- Anxa5: located in, IDA PMID:8931014
- Psma7 (proteasome 20S subunit alpha 7): located in, NAS PMID:37228199
- Ap3m2: is active in, EXP PMID:33376223; IDA PMID:33376223
- Vps33b: is active in, EXP (part of brain) PMID:17110340; IDA (part of brain) PMID:17110340
- Psma5: located in, NAS PMID:37228199
- Psmc3: located in, IDA PMID:37228199; NAS PMID:37228199
- Syngr1: is active in, IBA | located in, IDA PMID:12928441
- Sec22b: is active in, EXP (part of brain) PMID:17110340; IDA (part of brain) PMID:17110340
- Exoc4: is active in, EXP (part of brain) PMID:17110340; IDA (part of brain) PMID:17110340
- Psmd1: located in, IDA PMID:37228199; NAS PMID:37228199
- Snca (synuclein alpha): located in, IDA PMID:18001274
- Rnf112: located in, ISS; IEA; ISO
- Bsn: located in, IDA PMID:26212709
- Madd: located in, IDA PMID:12786944
- Adam10: located in, IDA PMID:26296617
- Kirrel3 (kirre like nephrin family adhesion molecule 3): located in, ISO | part of, IEA
- Sh3glb1: located in, IDA PMID:18768694
- Bdnf: is active in, IBA | located in, IDA PMID:17192436
- Syt1: located in, IDA PMID:18179895; IEA; ISO
- Mme: located in, ISS; IEA; ISO
- Psmc2: located in, IDA PMID:37228199; NAS PMID:37228199
- Sv2b: located in, IDA PMID:7681585; IEA; ISO
- Sphk1: located in, IDA PMID:17325039
- Psmc1: located in, IDA PMID:37228199; NAS PMID:37228199
- Snap29: is active in, IDA (part of superior cervical ganglion) PMID:11707603; IEP (part of superior cervical ganglion) PMID:11707603
- Psmc4: located in, IDA PMID:37228199; NAS PMID:37228199
- Syp: located in, IDA (part of brain) PMID:10908612; IDA PMID:12928441; IEA; ISO
- Rab3a: is active in, IBA | located in, IDA (part of hippocampal neuron) PMID:16141272; IDA (part of brain) PMID:8043272; IDA PMID:8043272; IDA PMID:8617225; 2 more
- Cops4: is active in, IBA | located in, IDA PMID:21102408; IEA; ISO
- Trim9: is active in, IDA (part of brain) PMID:11524423; IEP (part of brain) PMID:11524423; IMP (part of brain) PMID:11524423 | located in, IDA PMID:11524423; IEA
- Pick1: is active in, IDA (part of glutamatergic synapse; part of hippocampal formation) PMID:19071197; IBA
- Psmc5: located in, IDA PMID:37228199; NAS PMID:37228199
- Sptbn2: located in, IDA PMID:9704016
- Kcnc4: located in, IDA PMID:15207333
- Mylk2: located in, IDA PMID:16515842
- Kcnk9: located in, IDA PMID:15178438
- Prkn: located in, IDA PMID:15480834
- Septin5: is active in, IBA | located in, IDA PMID:10321247; ISS; ISO
- Shh: located in, IDA PMID:28262835
- Pdyn: is active in, IDA (part of striatum) PMID:7911809
- Tmem230: is active in, IBA | located in, ISS; IEA
- Atg9a: is active in, EXP (part of cerebral hemisphere) PMID:23622064; IDA (part of cerebral hemisphere) PMID:23622064
- Sv2c: located in, IDA PMID:9801366; IEA; ISO
- Rph3a: located in, IDA PMID:11466417; IDA PMID:14960300; IDA PMID:8617225
- Dnmbp: is active in, IDA PMID:14506234
- Slc6a17 (solute carrier family 6 member 17): is active in, IBA | located in, IDA PMID:18768736; IDA PMID:19147495
- Psmb3: located in, NAS PMID:37228199
- Psen1 (presenilin 1): located in, IDA PMID:20126630
- Psma4: located in, NAS PMID:37228199
- Cyp19a1: located in, IDA PMID:14694190
- Psmb6: located in, NAS PMID:37228199
- Atp6v0d1: located in, IDA PMID:7961771
- Mtmr2: located in, IDA PMID:20410104
- Nsf: located in, IDA PMID:8070574
- Ap2s1: is active in, EXP PMID:33376223; IDA PMID:33376223
- Mff: located in, IDA PMID:23792689; IEA
- Slc4a8: located in, IDA (part of brain; part of presynapse; part of axon terminus) PMID:22102085
- Psma3: located in, NAS PMID:37228199
- Snapin: is active in, IDA (part of brain) PMID:10195194; IEP (part of brain) PMID:10195194; IBA | located in, ISO
- Psmd14: located in, IDA PMID:37228199; NAS PMID:37228199
- Brsk1: is active in, IDA PMID:16630837; IEP PMID:16630837 | located in, IDA PMID:16630837; IEA
- Dgki: is active in, IDA (part of glutamatergic synapse; part of cerebellum) PMID:21119615; IDA (part of glutamatergic synapse; part of hippocampal formation) PMID:21119615 | located in, IDA PMID:21119615
- Psmb1: located in, NAS PMID:37228199

Genes annotated directly: located in, ISO (18):
Snap25, Gria1, Stx3, Trappc4, Slc17a7, Grin1, Syngr2, Grin2b, App, Rgs19, Ndel1, Gipc1, Grin2a, Cln3, Cadm1, Lamp1, Pde4b, Gria2

Genes annotated directly: is active in, IBA (9):
- Ston1 (stonin 1)
- Rab3d (RAB3D, member RAS oncogene family)
- Stx7 (syntaxin 7)
- Septin1 (septin 1)
- Ngf (nerve growth factor)
- Septin4 (septin 4)
- Ntf4 (neurotrophin 4)
- Stx12 (syntaxin 12)
- Ntf3 (neurotrophin 3)

Genes annotated directly: located in, IEA; ISO (10):
Disc1, Dnajc5, Tmed9, Stx1a, Sv2a, Cops5, Slc40a1, Slc17a8, Septin6, Lrrk2

Genes annotated directly: located in, IEA (8):
- Hap1 (huntingtin-associated protein 1)
- Sypl2 (synaptophysin-like 2)
- Sypl1 (synaptophysin-like 1)
- Rogdi (rogdi atypical leucine zipper)
- Synpr (synaptoporin)
- Rabac1 (Rab acceptor 1)
- Cacfd1 (calcium channel flower domain containing 1)
- Iqsec1 (IQ motif and Sec7 domain ArfGEF 1)

Genes annotated directly: is active in, IBA | located in, IEA; ISO (4):
Lgi3, Ston2, Rab3c, Rab3b

Shown not to apply (8):
- Atp6v1g1 (ATPase H+ transporting V1 subunit G1)
- Syt11 : located in, ISS; ISO
- Syngr2 : located in, IDA PMID:9446595
- Slc2a13 (solute carrier family 2 member 13): located in, ISO
- Ptprn (protein tyrosine phosphatase, receptor type, N): located in, IDA PMID:8641276
- App : located in, IDA PMID:8987743
- Syt4 : located in, ISO
- Slc30a10 (solute carrier family 30, member 10): located in, ISO

Complexes and other annotated entities (2):
- 19S proteasome regulatory complex: located in, IDA PMID:37228199
- 30S proteasome complex: located in, NAS PMID:37228199

Further genes annotated to more specific terms (123):
Syt6, Slc35d3, Gnao1, Rac1, Gpr151, Atp6v1g1, Slc6a7, Cltc, Anp32e, Pi4k2a, Vamp7, Dtnbp1, Slc2a3, Atp6ap1l, Prrt1, Syt13, Slc9b2, Sema4c, Atp6v1b2, Rab14, Rab10, Atp6v1f, Atp2b1, Slc18b1, Atp6v0a1,
Atp6ap1, Atp6v1a, Drd2, Sgta, Phf24, Atp6v1h, Slc18a1, Vamp3, Rab19, Slc35f1, Calm2, Gabra2, Gad2, Stx16, Borcs5, Atp6v1g3, Sh3gl2, Rab2a, Rab26, Calm3, Rab4a, Dnm1l, Slc6a9, Syt8, Stx6,
Znrf2, Ptprn2, Rab7a, Rab25, Rab27b, Mctp1, Syt5, Atp6v0a4, Unc13c, Syt9, Ica1, Dlg1, Abcc8, Mal2, Cltb, Atm, Oprk1, Rab42, Syt10, Ptprs, Atp6v1g2, Cplx3, Znrf1, Rab35, Septin8,
Atp8a1, Clta, Atp6v1b1, Slc17a5, Atp6ap2, Phaf1, Doc2a, Trpm7, Dlg2, Tmem163, Apc, Doc2b, Rab11a, Mctp2, Slc10a4, Scamp1, Gng7, Penk, Vamp1, Rab4b, Doc2g, Slc35g2, Tafa4, Atp6v1e1, Syndig1,
Rab17, Oprd1, Rab43, Atp6v1c1, Gnb2, Calm1, Syt2, Slc6a2, Dmd, Atp6v1d, Atr, Rab2b, Unc13a, Arpc2, Atp6v0e2, Otof, Slc22a2, Rab5c, Kif1b, Unc13b, Wfs1, Rab5b, Rab39a

Identifier: GO:0008021
Parent terms: is a exocytic vesicle; part of presynapse
Child terms with annotated genes: synaptic vesicle membrane (189); synaptic vesicle lumen (1)
